Relations of Homo sapiens FOXQ1 in curated interaction databases, through Pathway Commons

FOXQ1 interacts with ACSL4 (IntAct/BioGRID) [PMID 25609649]; ADNP (IntAct/BioGRID) [PMID 25609649]; ANAPC1 (IntAct/BioGRID) [PMID 25609649]; ANAPC7 (IntAct/BioGRID) [PMID 25609649]; ANKHD1 (IntAct/BioGRID) [PMID 25609649]; ARHGAP10 (IntAct/BioGRID) [PMID 25609649]; ASH2L (IntAct/BioGRID) [PMID 25609649]; ATP5PB (IntAct/BioGRID) [PMID 35140242]; BASP1 (IntAct/BioGRID) [PMID 35140242]; BCOR (IntAct/BioGRID) [PMID 35140242]; BTAF1 (IntAct/BioGRID) [PMID 25609649]; CCAR2 (IntAct/BioGRID) [PMID 25609649]; CCDC86 (IntAct/BioGRID) [PMID 25609649]; CDC27 (IntAct/BioGRID) [PMID 25609649]; CHD4 (IntAct/BioGRID) [PMID 25609649]; CIC (IntAct/BioGRID) [PMID 35140242]; COPA (IntAct/BioGRID) [PMID 25609649]; CREBBP (IntAct/BioGRID) [PMID 35140242]; CTBP2 (IntAct/BioGRID) [PMID 25609649]; CUX1 (IntAct/BioGRID) [PMID 25609649]; DBT (IntAct/BioGRID) [PMID 35140242]; DDX24 (IntAct/BioGRID) [PMID 25609649]; DDX39A (IntAct/BioGRID) [PMID 25609649]; FAM120A (IntAct/BioGRID) [PMID 25609649]; FUBP3 (IntAct/BioGRID) [PMID 25609649].
FOXQ1 interacts with FXR1 (IntAct/BioGRID) [PMID 25609649]; GATAD2B (IntAct/BioGRID) [PMID 25609649]; GSE1 (IntAct/BioGRID) [PMID 35140242]; GTF3C1 (IntAct/BioGRID) [PMID 25609649]; GTF3C2 (IntAct/BioGRID) [PMID 25609649]; GTF3C3 (IntAct/BioGRID) [PMID 25609649]; GTF3C4 (IntAct/BioGRID) [PMID 25609649]; GTF3C5 (IntAct/BioGRID) [PMID 25609649]; HEATR1 (IntAct/BioGRID) [PMID 25609649]; HELLS (IntAct/BioGRID) [PMID 25609649]; HIC2 (IntAct/BioGRID) [PMID 25609649]; HMG20A (IntAct/BioGRID) [PMID 35140242]; HMG20B (IntAct/BioGRID) [PMID 35140242]; HNRNPUL2 (IntAct/BioGRID) [PMID 25609649]; HOXD13 (IntAct/BioGRID) [PMID 25609649]; IARS1 (IntAct/BioGRID) [PMID 25609649]; KDM2B (IntAct/BioGRID) [PMID 35140242]; KIF22 (IntAct/BioGRID) [PMID 25609649]; KIF5B (IntAct/BioGRID) [PMID 25609649]; KIFBP (IntAct/BioGRID) [PMID 25609649]; LARP1 (IntAct/BioGRID) [PMID 25609649]; LARS1 (IntAct/BioGRID) [PMID 25609649]; LRWD1 (IntAct/BioGRID) [PMID 25609649]; MCM6 (IntAct/BioGRID) [PMID 25609649]; MLLT6 (IntAct/BioGRID) [PMID 35140242].
FOXQ1 interacts with MORC4 (IntAct/BioGRID) [PMID 35140242]; MOV10 (IntAct/BioGRID) [PMID 25609649]; MYO1A (IntAct/BioGRID) [PMID 25609649]; NCOR2 (IntAct/BioGRID) [PMID 35140242]; NDUFV1 (IntAct/BioGRID) [PMID 25609649]; NKRF (IntAct/BioGRID) [PMID 25609649]; NOC2L (IntAct/BioGRID) [PMID 25609649]; NOL9 (IntAct/BioGRID) [PMID 25609649]; NOP14 (IntAct/BioGRID) [PMID 25609649]; NSF (IntAct/BioGRID) [PMID 25609649]; NUP107 (IntAct/BioGRID) [PMID 25609649]; NUP133 (IntAct/BioGRID) [PMID 25609649]; NUP160 (IntAct/BioGRID) [PMID 25609649]; NUP205 (IntAct/BioGRID) [PMID 25609649]; NUP85 (IntAct/BioGRID) [PMID 25609649]; NUP98 (IntAct/BioGRID) [PMID 25609649]; ORC2 (IntAct/BioGRID) [PMID 25609649]; ORC3 (IntAct/BioGRID) [PMID 25609649]; PBX1 (IntAct/BioGRID) [PMID 25609649]; PCGF5 (IntAct/BioGRID) [PMID 35140242]; PDS5A (IntAct/BioGRID) [PMID 25609649]; PELP1 (BioGRID) [PMID 25609649]; POGZ (IntAct/BioGRID) [PMID 25609649]; POLE (IntAct/BioGRID) [PMID 25609649]; POLRMT (IntAct/BioGRID) [PMID 25609649].
FOXQ1 interacts with POP1 (IntAct/BioGRID) [PMID 25609649]; PRPF8 (IntAct/BioGRID) [PMID 25609649]; PTMS (IntAct/BioGRID) [PMID 35140242]; PUF60 (IntAct/BioGRID) [PMID 25609649]; PUM1 (IntAct/BioGRID) [PMID 25609649]; RANBP2 (IntAct/BioGRID) [PMID 25609649]; RANGAP1 (IntAct/BioGRID) [PMID 25609649]; RBBP5 (IntAct/BioGRID) [PMID 25609649]; RCC1 (IntAct/BioGRID) [PMID 25609649]; RCOR3 (IntAct/BioGRID) [PMID 35140242]; RING1 (IntAct/BioGRID) [PMID 35140242]; RPL34 (IntAct/BioGRID) [PMID 35140242]; RTCA (IntAct/BioGRID) [PMID 25609649]; SART3 (IntAct/BioGRID) [PMID 25609649]; SATB1 (IntAct/BioGRID) [PMID 25609649]; SATB2 (IntAct/BioGRID) [PMID 25609649]; SENP3 (IntAct/BioGRID) [PMID 25609649]; SF3A1 (IntAct/BioGRID) [PMID 25609649]; SF3A3 (IntAct/BioGRID) [PMID 25609649]; SF3B1 (IntAct/BioGRID) [PMID 25609649]; SF3B2 (IntAct/BioGRID) [PMID 25609649]; SLC1A5 (IntAct/BioGRID) [PMID 35140242]; SLX9 (IntAct/BioGRID) [PMID 25609649]; SMARCA1 (IntAct/BioGRID) [PMID 25609649]; SMARCA5 (IntAct/BioGRID) [PMID 25609649].
FOXQ1 interacts with SMC1A (IntAct/BioGRID) [PMID 25609649]; SMC2 (IntAct/BioGRID) [PMID 25609649]; SMC4 (IntAct/BioGRID) [PMID 25609649]; SNRNP200 (IntAct/BioGRID) [PMID 25609649]; SRPK2 (IntAct/BioGRID) [PMID 25609649]; SUGP2 (BioGRID) [PMID 25609649]; SYMPK (IntAct/BioGRID) [PMID 25609649]; TEX10 (IntAct/BioGRID) [PMID 25609649]; TFCP2 (IntAct/BioGRID) [PMID 25609649]; TIMM13 (IntAct/BioGRID) [PMID 35140242]; TIMM8A (IntAct/BioGRID) [PMID 35140242]; TIMM8B (IntAct/BioGRID) [PMID 35140242]; TIMM9 (IntAct/BioGRID) [PMID 35140242]; TLE1 (IntAct/BioGRID) [PMID 35140242]; TLE3 (IntAct/BioGRID) [PMID 25609649, 35140242]; TLE5 (IntAct/BioGRID) [PMID 35140242]; TP53 (IntAct/BioGRID) [PMID 25609649]; TRPS1 (IntAct/BioGRID) [PMID 35140242]; UBE4A (IntAct/BioGRID) [PMID 25609649]; USO1 (IntAct/BioGRID) [PMID 25609649]; UTP14A (IntAct/BioGRID) [PMID 25609649]; VARS1 (IntAct/BioGRID) [PMID 25609649]; WDR18 (IntAct/BioGRID) [PMID 25609649]; YAF2 (IntAct/BioGRID) [PMID 35140242]; YARS1 (IntAct/BioGRID) [PMID 25609649].
FOXQ1 interacts with ZBTB10 (IntAct/BioGRID) [PMID 25609649]; ZBTB33 (IntAct/BioGRID) [PMID 25609649]; ZFHX4 (IntAct/BioGRID) [PMID 35140242]; ZFR (IntAct/BioGRID) [PMID 25609649]; ZMYM2 (IntAct/BioGRID) [PMID 25609649]; ZMYM3 (IntAct/BioGRID) [PMID 25609649]; ZNF143 (IntAct/BioGRID) [PMID 25609649]; ZNF326 (IntAct/BioGRID) [PMID 25609649]; ZNF420 (IntAct/BioGRID) [PMID 35140242]; ZNF608 (IntAct/BioGRID) [PMID 35140242]; ZNF609 (IntAct/BioGRID) [PMID 35140242]; ZNF703 (IntAct/BioGRID) [PMID 35140242].